Organism: Arabidopsis thaliana
Source: Gene Ontology annotations
Aspect: biological process
Evidence codes: IMP mutant phenotype

Genes annotated directly (1):
- AT3G55160 (thyroid adenoma-associated-like protein): acts upstream of or within, IMP PMID:30098100

Further genes annotated to more specific terms (5):
AT2G25570 AT3G54130 LARP1a SEH1H TAP46

GO term: regulation of TOR signaling
Any process that modulates the frequency, rate or extent of TOR signaling.
Identifier: GO:0032006
Synonyms: regulation of target of rapamycin signaling pathway; regulation of target of rapamycin signalling pathway; regulation of TOR signaling pathway; regulation of TOR signalling pathway
Parent terms: is a regulation of intracellular signal transduction
Regulates: regulates TOR signaling
Child terms with annotated genes: negative regulation of TOR signaling (1); positive regulation of TOR signaling (3); regulation of TORC1 signaling (3)
